Organism: Homo sapiens
Source: Enrichr library Rare Diseases AutoRIF ARCHS4 Predictions
Set type: genes associated with a disease
Resource: https://amp.pharm.mssm.edu/geneshot/

Genes (200):
ABCC1, ABCD1, ACIN1, ACP2, ACSL1, AKT1, ALDH4A1, AMDHD2, ANAPC2, ANXA11, AP1B1, AP5B1, AP5Z1, APH1A, APLP2, ARAP1, ARFGAP1, ARHGAP31, ARHGEF10L, ARHGEF11, ARHGEF2, ATRN, ATXN7L3, B4GALT5, BAG6,
BCL3, C1QC, C2, C4A, CALR, CAPNS1, CD68, CD81, CEBPB, CENPB, CERS2, CHMP4B, CHPF2, CLCN7, CLPTM1, CMTR1, CREG1, CTDSP1, CTSA, CTSB, CTSD, CTSZ, CYFIP1, CYP27A1, DENND5A,
DNM2, EHBP1L1, EHD1, ELF4, ELL, EMILIN2, ENG, ERF, FBRS, FCGRT, FLII, FOSL2, FURIN, GAA, GAK, GANAB, GNAI2, GNB2, GNS, GRAMD1A, GRINA, GRN, H6PD, HDLBP, HEXB,
HS1BP3, IER3, IFNGR2, IGF2R, IL13RA1, INF2, INPPL1, ISY1-RAB43, KHNYN, KIAA2013, LAMP1, LASP1, LRP1, LRP10, MAFG, MAN2B1, MAP3K11, MAPKAPK2, METRNL, MGAT1, MGAT4B, MINK1, MMP14, MOGS, MVP,
MYH9, MYO9B, NAGLU, NDST1, NECTIN2, NFKB2, NIBAN2, NINJ1, NOP9, NUCB1, OGFR, P4HB, PACSIN2, PFKFB3, PHC2, PHRF1, PIM3, PLAUR, PLEKHM2, PLEKHO2, PLXNB2, PLXND1, PNPLA6, POR, PPARD,
PPIF, PPP1R12C, PPP1R18, PPP6R1, PRKCD, PSAP, PXDC1, RAB20, RAB35, RAB5C, RAPGEF1, RELB, REXO1, RNF19B, RRBP1, RXRA, SBNO2, SCAF1, SDF4, SEC61A1, SEPTIN9, SIRPA, SLC12A4, SLC15A3, SLC16A3,
SLC38A10, SLC39A7, SLC4A2, SMG5, SPHK1, SPSB1, SQOR, SQSTM1, SRC, STAT6, STK40, SUPT6H, SURF4, SZRD1, TAOK2, TBC1D2B, TBC1D9B, TCIRG1, TFE3, TGFB1, TGFBR2, TGOLN2, TICAM1, TJP2, TLN1,
TMBIM1, TMEM127, TMEM259, TMEM63B, TNFRSF1A, TNIP1, TNS3, TOM1, TPCN1, TPD52L2, TPP1, TRIM25, TTYH3, TYMP, UNC93B1, UPF1, USF2, VASP, WDR1, WDR81, ZC3H12A, ZDHHC5, ZNF710, ZSWIM8, ZYX

Gene list: Buerger disease
